# PMC4216117 F2

Organism: Homo sapiens
Source: Enrichr library PFOCR Pathways 2023
Set type: genes read from a pathway figure of a published paper
Resource: https://pfocr.wikipathways.org/

Genes (12):
CEBPB, IKBIP, IKBKB, IL6, IRF2, MAPK14, MTOR, NFKBID, NFKBIE, RELA, SMAD2, SMAD3

Study: PMC4216117
